GO term: pyrroline-5-carboxylate reductase activity
Species: Bos taurus
Database: Gene Ontology annotations
Description: Catalysis of the reaction: L-proline + NADP+ = 1-pyrroline-5-carboxylate + NADPH + H+.
Identifier: GO:0004735
Parent terms: is a oxidoreductase activity, acting on the CH-NH group of donors, NAD or NADP as acceptor
Aspect: molecular function
Evidence codes: IBA biological aspect of ancestor; IEA electronic annotation; ISS sequence or structural similarity

Genes annotated directly (3):
- PYCR3 (pyrroline-5-carboxylate reductase 3): enables, IEA; ISS; IBA
- PYCR1 (pyrroline-5-carboxylate reductase 1): enables, IEA; ISS; IBA
- PYCR2 (pyrroline-5-carboxylate reductase 2): enables, IEA; ISS; IBA
